Gene set: Panobinostat
Species: Homo sapiens
Database: Enrichr library MAGMA Drugs and Diseases
Set type: genes mapped to variants associated with a trait
Resource: https://github.com/nybell/drugsets/tree/main/DATA/GENESETS

Genes (17):
BAP1 BRAF HDAC1 HDAC10 HDAC11 HDAC2 HDAC3 HDAC4 HDAC5 HDAC6 HDAC7 HDAC8 HDAC9 KMT2A KRAS MYCN SMARCB1
